thiamine binding
Arabidopsis thaliana, Gene Ontology annotations

Binding to thiamine (vitamin B1), a water soluble vitamin present in fresh vegetables and meats, especially liver.

Identifier: GO:0030975
Synonyms: thiamin binding; vitamin B1 binding
Parent terms: is a vitamin binding; is a cation binding; is a alcohol binding; is a heterocyclic compound binding; is a sulfur compound binding
Aspect: molecular function
Evidence codes: IEA electronic annotation

Genes annotated directly (2):
- TPK1 (thiamine pyrophosphokinase1): enables, IEA
- TPK2 (thiamine pyrophosphokinase 2): enables, IEA
